HROB (Homo sapiens): relations recorded in curated interaction databases

HROB interacts with AIP (BioGRID) [PMID 32528060]; BICD2 (BioGRID) [PMID 28718761]; DNAJA3 (BioGRID) [PMID 32528060]; EGLN3 (BioGRID) [PMID 26972000]; ELP1 (BioGRID) [PMID 32528060]; HECW2 (BioGRID) [PMID 24163370]; HSD17B10 (BioGRID) [PMID 32528060]; KANK2 (BioGRID) [PMID 32528060]; KHSRP (BioGRID) [PMID 32528060]; LRRK2 (IntAct/BioGRID) [PMID 26496610]; LZTS2 (BioGRID) [PMID 29395067]; MAPRE3 (IntAct/BioGRID) [PMID 32296183]; MARS2 (IntAct/BioGRID) [PMID 28514442, 33961781]; MCM8 (BioGRID) [PMID 32528060]; MCM9 (BioGRID) [PMID 32528060]; MEX3B (BioGRID) [PMID 29395067]; MSH6 (BioGRID) [PMID 35271311]; NUP155 (BioGRID) [PMID 32528060]; PIK3R3 (IntAct/BioGRID) [PMID 25814554]; PPP6R3 (BioGRID) [PMID 32528060]; PRMT1 (IntAct/BioGRID) [PMID 23455924]; PRPS2 (BioGRID) [PMID 33961781]; RPA1 (BioGRID) [PMID 32528060]; RPA2 (BioGRID) [PMID 32528060]; RPA3 (BioGRID) [PMID 32528060].
HROB interacts with RREB1 (BioGRID) [PMID 32528060]; SALL2 (BioGRID) [PMID 32528060]; SEC23B (BioGRID) [PMID 32528060]; SMARCAL1 (BioGRID) [PMID 32528060]; TNRC6A (BioGRID) [PMID 32528060]; TOP3A (BioGRID) [PMID 32528060]; TRIM27 (BioGRID) [PMID 32528060]; TRIM33 (IntAct/BioGRID) [PMID 26496610]; TRIM55 (IntAct/BioGRID) [PMID 31391242]; TRIM63 (IntAct/BioGRID) [PMID 31391242]; UNC45A (BioGRID) [PMID 32528060]; XPO1 (BioGRID) [PMID 26673895]; ZNRD2 (IntAct/BioGRID) [PMID 28514442, 33961781]; ZPR1 (IntAct/BioGRID) [PMID 28514442, 33961781].